# GOBP_CELL_CELL_JUNCTION_ASSEMBLY

Organism: Homo sapiens
Source: MSigDB 2026.2.Hs, GO biological process

cell-cell junction assembly

Members (139):
GRHL2, CDH22, CLDN5, ESAM, ACTG1, AFDN, ECT2, ACE, FSCN1, MARVELD3, TBX5, PDCD6IP, FER, CNTNAP1, TRPV4, PARD3, PKN2, CDH15, PATJ, CLDN6, LIM2, CDH13, CLDN9, CD9, CDH3,
CDH24, CDH17, NPHP1, CDH11, PKP3, ROCK2, RAMP2, CDH9, CDH1, PKP4, PKP1, AMOT, FLOT1, CLDN3, F11R, APLNR, CDH8, GJB2, CDH10, NPHP4, CLDN18, ACE2, OCLN, RAB13, RAC1,
FBF1, MIR105-1, CLDN1, SNAI1, CLDN19, PRKCH, CDH6, CDH7, PRKACA, ROCK1, IL1B, TJP1, DSG2, CTNNA1, UGT8, GJA4, GJA5, FLCN, GJA1, MARVELD2, VCL, IL17A, EPHB2, PECAM1, TNF,
HIPK1, TLN2, CDH5, ZNF703, POF1B, RHOC, NR1H4, GJB6, MPP7, TBCD, EPHA2, CDH20, CNTNAP2, CDHR3, DSG3, PRKCA, OCEL1, CDH2, MPDZ, ILDR1, CDH19, SNAI2, NPHS1, MYO1C, CDH18,
DSG1, CDH12, EPB41L3, JUP, GJC1, MICALL2, STRN, SLC39A9, GJB1, CDH4, PKP2, RHOA, CLDN11, IKBKB, FRMPD2, JAM3, MIR142, IRX3, TLN1, APC, AGT, PARD6B, LSR, WDR1, CDH26,
SMAD7, CTNNB1, DLG1, GDF2, ANK2, PAK2, CAV1, ARL2, PTPRO, ABI2, GJD3, ACVRL1, ACTB, PIP5K1C

Exact source: GO:0007043
